# Hmr (Hybrid male rescue)

Organism: Drosophila melanogaster
Source: ChIP-Atlas target genes
Method: ChIP-seq peaks within 5 kb of the transcription start site, averaged over public experiments; at most 1,000 genes are listed

Genes ranked by mean peak score (1000):
ORY, CG34462, CG34461, Loxl1, CG11334, CG11333, pyd, Cpr62Bc, Cpr62Bb, Srrm234, RpL23A, RabX5, CG7974, CG13930, Ir20a, alpha-Est10, upd2, eEF1alpha1, ERp60, pav, ImpL2, Sqor, CG17883, CG13707, RpL15,
CG11131, CG34268, tun, CG8249, Nipped-A, ppk8, CG12017, l(3)80Fj, DIP-alpha, CG2875, AstA-R1, Treh, Cpr49Ag, Cpr49Af, Cpr49Ae, CG17486, RNASEK, GATAe, CG17683, Gyf, CG44666, CG43711, CG43710, CG43709, l(3)80Fg,
UQCR-11, MED21, EMC4, CG33170, CG33169, CG13239, CG7720, Obp99c, Gycalpha99B, CG7582, CG41128, Tim17b, 4E-T, Alg-2, CG12617, CG32305, CG32301, yip2, CG5885, CG4598, CG4594, CG4592, anne, Ank, srp,
Eglp4, Eglp2, dpa, didum, CG1620, e(y)3, Sec61gamma, Rcd-1, CG12237, Arp10, l(3)mbn, Elba3, dcma, CG3251, CG3107, zyd, ppk29, eEF5, RpL39, RpL12, CG13563, vtd, RpL5, CG17490, Cpr97Ea,
mwh, LysD, LysB, CG9119, meep, rl, ND-AGGG, CG30050, CG46302, CG40439, Dbp80, pan, Maf1, CG40228, CG17528, CG14464, CG32369, sm, CG43277, CG42753, CG18367, CG8997, CG7916, CG33307, CG33306,
CG15403, Fuca, CG11714, RpS3A, CG10417, TER94, Vps11, CG40191, Tim23, Gpb5, MFS17, JYalpha, yellow-k, mex1, MsrA, CG13454, d4, ABCD, RhoGEF3, su(Hw), Polr2I, CG31321, mthl15, me31B, kl-5,
Spf30, RpL38, l(2)41Ab, Yeti, cta, CG33226, CG30287, CG30286, RpL10, CkIIalpha, Cpr64Ad, Lcp65Ag3, Lcp65Ag2, Cpr65Au, Haspin, BaraA2, BaraA1, CG4744, alpha-Est9, Slmap, eIF4B, CG13285, Np, CG8172, CG30283,
apt, CG6836, CG32204, Cht9, CG10527, CG12947, PlexB, CG40045, CNMa, ND-49, Ephrin, MtnA, CG8500, CG12567, Hers, CG42540, CG33777, CG11357, Sur, RpL7, Ripalpha, CG34159, eIF2D, Slbp, Pglym78,
CG14511, CG11882, CG10317, CG4000, Crk, CG31998, sd, CG8509, Cndp2, CG13743, Spf45, ro, T48, CG5500, onecut, Eph, pho, CG33521, pim, lft, Cand1, CG5056, Gprk1, step, CG1416,
imd, GstE9, GstE8, GstE7, Dp1, CaMKII, vlc, wbl, CG33454, CG33453, PMCA, Hcf, kay, CG15473, CG17544, arx, RpL26, CG6843, CG3902, RapGAP1, RpS27A, LSm-4, Ir31a, Ip259, CG17768,
CG33217, Rab35, tou, ClpP, CtsL4, CG34367, fru, Svil, CG12547, Su(var)2-HP2, Sec61beta, CG12863, CG10481, CG6966, CG6753, CG18530, CG11608, CG11600, CG11598, Tlk, Lamp1, TfIIFbeta, alpha-Cat, ND-MLRQ, Lkr,
Pepck2, CG1146, Jhbp5, Jhbp4, ush, CG5790, Zip102B, Rnf11, CG33978, Arl4, sxc, IA-2, toc, retinin, CG4998, CG33060, CG13056, brat, PpD6, Dbx, Jhbp2, Jhbp1, kl-3, CG4462, CG4459,
Idgf6, CG5418, rdhB, Rpn9, Hmgcr, CG7299, CG7296, CG17107, CG17105, CG17104, Fis1, CG17508, CG11360, CG34292, brv1, CG32212, Sar1, Shrm, glo, Kyat, COX5A, tsr, sei, gammaSnap1, CG7747,
Atg9, CG31798, PlexA, Mpv17, CG11076, ATPsynbeta, CG11929, Elba1, parvin, Rpp20, COX6B, CG33932, CG18809, Alr, Cyp4c3, Syt7, Rad23, Pten, His2B:CG33868, His2A:CG33865, His2A:CG33862, His2A:CG33850, His2A:CG33847, His2A:CG33844, His2A:CG33841,
His2A:CG33838, His2A:CG33835, His2A:CG33832, Nubpl, apolpp, Zyx, Hr39, CG31626, eRF3, SC35, CG5435, His1:CG33864, His1:CG33852, His1:CG33849, His1:CG33846, His1:CG33843, His1:CG33840, His1:CG33837, His1:CG33813, His1:CG33807, His1:CG33804, His1:CG33801, His1:CG31617, mRpS5, CG11588,
Mes2, Vha55, Snx3, Not10, Lac, Rsf1, REPTOR-BP, Mob3, CG4953, ctrip, scny, Txl, Ppat-Dpck, SmB, KdelR, pie, Wdfy2, RfC3, Hnf4, Ste12DOR, ben, gus, Rap2l, Ptp61F, 312,
CG9815, CG9812, CG41378, amn, CG32032, CG13315, MAPk-Ak2, CG42699, CG3097, nAChRbeta1, Stlk, Spn, eIF3j, CG12134, ova, eEF1delta, raw, Gnpat, CG5112, CG33494, Phf7, CG8306, CG5089, CG32982, pre-mod(mdg4)-Y,
pre-mod(mdg4)-X, pre-mod(mdg4)-W, pre-mod(mdg4)-V, pre-mod(mdg4)-U, pre-mod(mdg4)-E, pre-mod(mdg4)-C, pre-mod(mdg4)-AE, pre-mod(mdg4)-AD, pre-mod(mdg4)-AB, CG13078, CG13077, CG5355, MED26, nAChRbeta3, lwr, Spp, sick, Vps20, RpS16, CG4294, Ugt316A1, Sfxn2, Hr78, Est-Q, dco,
Sox100B, CatB, Rala, CG5708, pum, CG33798, IntS3, smash, opm, hiw, dob, ND-B18, LysX, Aplip1, wake, CG9581, CG9578, CG9577, Gnpnat, CIA30, CG7601, Mcr, Bsg, CG32295, Trhn,
CG13912, CG41099, Tif-IA, RpL21, mRpS7, da, Cdk1, CG5096, spn-B, Afti, ATPsynE, Galphai, CG43439, CG32388, SLO2, Prx6c, CG33474, CG11825, spartin, Gss2, Gss1, betaTub60D, bor, asun, Slu7,
Pkc98E, gw, Slip1, CG46466, Manf, CG14879, CG11883, CG1943, CG10576, Wdr62, Eip63F-1, Srp54k, Gen, Bcs1, PAN3, CG15561, CG12054, ATPsynC, lt, CG17377, CG17375, CG14082, Daao2, Set1, Not11,
MAN1, IntS1, Chi, CG3163, CG30172, grh, Edg91, CG34281, CG14327, CG14326, CG14324, Prosalpha6, Npc1a, cib, brn, Xpac, Cmtr1, CG15375, Fa2h, Inos, Abl, CG4962, CG13046, CG13045, fl(2)d,
CG6329, CG13339, RpS21, CG3104, CG2991, Dpck, tefu, Hsc70-4, Not1, Nt5c, TM4SF, CG17376, CG42674, CG6244, CG13445, CG44329, CG15765, AgmNAT, Fatp3, CG41562, CG40813, janB, janA, Sry-delta, Sry-beta,
Sry-alpha, RpL32, CG7943, Dtg, CG6225, Ref1, PolQ, Not3, CG13323, CG7465, CG11350, CG8245, Ror, CG5676, btsz, loco, Diap1, l(2)SH0834, Usp14, Cdk5alpha, CG4972, Tailor, spir, dysc, Ssk,
Dap160, pths, CG4882, CG12768, CG17746, CG12078, unc-5, CG33483, CG15629, Zasp66, GAPsec, CG6891, CG3651, CG12581, CG2233, Cnx99A, gek, enok, His4:CG33909, His4:CG33905, His4:CG33903, His4:CG33901, His4:CG33889, His4:CG33887, His4:CG33885,
His4:CG33883, His4:CG31611, His3:CG33866, His3:CG33863, His3:CG33860, His3:CG33857, His3:CG33854, His3:CG33851, His3:CG33848, His3:CG33845, His3:CG33842, His3:CG33839, His3:CG33836, His3:CG33833, His3:CG33815, His3:CG33812, His3:CG33809, His3:CG33806, His3:CG33803, His3:CG31613, Or47a, Gdap2, Cpr47Eb, Cpr47Ea, CG43112,
CG34227, CG13223, CG30458, CG30457, CG10953, Gpa2, eIF3f1, Sf3a1, Irc, blanks, Fmr1, CAH7, p130CAS, Vdup1, CG7049, CG13875, CG32241, CG15024, CG15023, CG15022, His3:CG33830, His3:CG33827, His3:CG33824, His3:CG33821, His3:CG33818,
His2B:CG33904, His2B:CG33898, His2B:CG33896, His2B:CG33894, His2B:CG33892, His2B:CG33890, His1:CG33831, His1:CG33828, His1:CG33825, His1:CG33822, His1:CG33819, His1:CG33816, His1:CG33810, CG32170, Zip99C, CheB38c, CG9331, CG10365, CG31663, CG15358, THADA, ball, Lerp, IntS12, His2Av,
Uba1, CG31717, dgt1, RpS8, CG7824, CG15514, CheB38a, beta-PheRS, CCKLR-17D3, RpS13, Pp2A-29B, CSN8, CG7627, Hph, path, pre-mod(mdg4)-Z, pre-mod(mdg4)-T, mRpL13, Clamp, CG10602, pkaap, crp, CheB38b, CG5535, CG34002,
Mbs, RFeSP, Rab3GAP1, CG14352, fuss, RabGGTa, HP6, robl37BC, RpL30, Rbp4, Hrb87F, B52, His2B:CG33910, His2B:CG33908, His2B:CG33906, His2B:CG33902, His2B:CG33900, His2B:CG33888, His2B:CG33886, His2B:CG33884, His2B:CG33882, His2B:CG33880, His2B:CG33878, His2B:CG33876, His2B:CG33874,
His2B:CG33872, His2B:CG33870, Atf6, CG14609, CG5674, Nedd4, Edc3, Pngl, Act42A, vas, solo, ck, TfIIS, Cpr47Ee, Cpr47Ed, CG33679, His2A:CG33808, Pdp1, CG32365, mtSSB, His1:CG33834, PIG-H, Kmn2, CG2698, Dlg5,
CG4970, CG14930, CG14929, smid, SMSr, Jon74E, CG7542, CycK, CG42748, Orp8, sgll, CG34384, CG31473, CG2993, Tsp42Ee, Tsp42Ed, CG31191, Atpalpha, CG15020, HnRNP-K, yki, Gpat4, lace, mor, Hel89B,
Vha68-3, Vha68-2, CG4362, slim, Ttd14, CG6012, CG31809, CG13248, Gr98d, Gr98c, Cpr47Ec, CG32944, CG31528, Lk6, Rcd2, SP, CG43147, CG42481, Pp1-Y1, Gr98b, Ccp84Aa, CG6933, CG17145, nur, stw,
Unc-76, PRAS40, Rtnl1, kri, S6k, CG6912, CG42788, CG31287, CG9733, CG9682, CG34299, CG18404, CG6126, CG5273, CG5254, Pkc53E, His4:CG33869, Rh5, Ugt303B3, Ugt303B1, CG6149, CG17816, ArgRS-m, dnc, shn,
His4:CG33881, His4:CG33879, His4:CG33877, spz, CG14257, ida, Ubi-p63E, Sc2, Gr63a, Ccz1, Lamtor4, Sfp77F, CG43931, CG13694, lectin-22C, Su(dx), CG42296, RpS15, Lst, CG4927, Ugt303B2, nemy, Fcp3C, CG3939, CG18508,
Ugt301D1, CG10211, Mapmodulin, Elk, Itgbn, CG42238, ND-51, Fbw5, CG9147, CG34180, CG13994, trbl, Dyrk2, holn1, TfIIB, TBC1D16, CG5188, Bug22, scpr-C, RpL3, CG6693, CG6689, CG17726, Pax, CG32816,
CHES-1-like, sPLA2, CG11123, Parp1, wtrw, Gyg, CG44245, Rab32, CG4045, kug, Tom20, Gabat, CG7668, InR, trx, red, CG3984, snRNP-U1-C, gukh, dnk, Smu1, Slc45-1, hrm, CG1344, lobo,
CG13653, Socs36E, CG5783, CG17681, CG15155, alpha-Man-Ib, Pdhb, Atg14, Gpo2, Drat, Cyt-b5, Tsp96F, SppL, Tfb5, SelT, CG31917, MFS10, CG16903, lectin-37Db, lectin-37Da, Lectin-galC1, Vha16-1, Trap1, Bap170, Rme-8,
CG4822, Mur11Da, mad2, Dyrk3, Cadps, inaD, RpL23, CG13531, CG6220, scaf, mthl14, E(bx), Pde8, CG7728, CG6664, CG3764, CG6621, Adk3, CG18135, PH4alphaNE3, CG31021, CG31019, CG31016, CG2246, y,
eIF4G2, CG34355, CG33111, CG5445, bbx, wgn, jvl, eff, eEF2, CG42354, CG4025, nolo, CG3808, CG17329, Sec13, RpS3, CG4408, ATPsynCF6, CG6293, Galphaq, CG45086, CG7294, CG17108, CG42353, Tmhs
